Gene set: True Hermaphroditism
Species: Homo sapiens
Database: Enrichr library GeDiPNet 2023
Set type: genes associated with a disease
Resource: http://gedipnet.bicnirrh.res.in/

Genes (24):
- B9D1 (B9 domain containing 1)
- B9D2 (B9 domain containing 2)
- CC2D2A (coiled-coil and C2 domain containing 2A)
- CEP290 (centrosomal protein 290)
- CEP55 (centrosomal protein 55)
- COX7B (cytochrome c oxidase subunit 7B)
- CSPP1 (centrosome and spindle pole associated protein 1)
- HCCS (holocytochrome c synthase)
- MKS1 (MKS transition zone complex subunit 1)
- NDUFB11 (NADH:ubiquinone oxidoreductase subunit B11)
- NR5A1 (nuclear receptor subfamily 5 group A member 1)
- RPGRIP1 (RPGR interacting protein 1)
- RPGRIP1L (RPGRIP1 like)
- RSPO1 (R-spondin 1)
- SOX9 (SRY-box transcription factor 9)
- SRY (sex determining region Y)
- TCTN2 (tectonic family member 2)
- TMEM107 (transmembrane protein 107)
- TMEM216 (transmembrane protein 216)
- TMEM231 (transmembrane protein 231)
- TMEM67 (transmembrane protein 67)
- WDPCP (WD repeat containing planar cell polarity effector)
- WNT4 (Wnt family member 4)
- WT1 (WT1 transcription factor)
